# mitochondrial RNA processing (GO:0000963)

Organism: Homo sapiens
Source: miEAA, GO Annotations indirect mature

microRNAs (53):
hsa-let-7b-5p hsa-miR-106a-5p hsa-miR-129-5p hsa-miR-134-3p hsa-miR-1343-5p hsa-miR-155-5p hsa-miR-15b-5p hsa-miR-16-5p hsa-miR-185-5p hsa-miR-190a-3p hsa-miR-23a-3p hsa-miR-3141 hsa-miR-3150a-3p hsa-miR-3150b-3p hsa-miR-3151-5p hsa-miR-3175 hsa-miR-3194-3p hsa-miR-329-3p hsa-miR-331-3p hsa-miR-362-3p hsa-miR-3672 hsa-miR-3941 hsa-miR-431-5p hsa-miR-4447 hsa-miR-4472
hsa-miR-4524a-3p hsa-miR-4736 hsa-miR-4784 hsa-miR-4789-3p hsa-miR-4789-5p hsa-miR-4797-5p hsa-miR-491-5p hsa-miR-493-5p hsa-miR-5007-5p hsa-miR-5011-5p hsa-miR-5580-3p hsa-miR-5591-3p hsa-miR-5691 hsa-miR-603 hsa-miR-657 hsa-miR-6731-5p hsa-miR-6742-5p hsa-miR-6763-5p hsa-miR-6796-5p hsa-miR-6805-3p hsa-miR-6820-5p hsa-miR-6825-5p hsa-miR-6864-3p hsa-miR-8055 hsa-miR-8085
hsa-miR-8485 hsa-miR-924 hsa-miR-939-5p
